Gene set: HRH3
Species: Homo sapiens
Database: Harmonizome dataset Pathway Commons Protein-Protein Interactions
Description: histamine receptor H3. Histamine is a ubiquitous messenger molecule released from mast cells, enterochromaffin-like cells, and neurons. Its various actions are mediated by histamine receptors H1, H2, H3 and H4. This gene encodes one of the histamine receptors (H3) which belongs to the family 1 of G protein-coupled receptors. It is an integral membrane protein and can regulate neurotransmitter release. This receptor can also increase voltage-dependent calcium current in smooth muscles and innervates the blood vessels and the heart in cardiovascular system. [provided by RefSeq, Jul 2008] (NCBI Entrez Gene Database, 11255)
Link: http://www.ncbi.nlm.nih.gov/gene/11255
Set type: interacting protein
Association: protein-protein associations from low-throughput or high-throughput protein-protein interaction data
Measurement: association by data aggregation

Genes (2):
- MAX (MYC associated transcriptional regulator X)
- DRD1 (dopamine receptor D1)
